microRNA set: zinc export across plasma membrane (GO:0140882)
Species: Homo sapiens
Database: miEAA, GO Annotations indirect mature

microRNAs (46):
hsa-let-7b-5p, hsa-miR-106a-5p, hsa-miR-106b-5p, hsa-miR-1277-5p, hsa-miR-155-5p, hsa-miR-16-5p, hsa-miR-17-5p, hsa-miR-186-5p, hsa-miR-187-5p, hsa-miR-193b-3p, hsa-miR-20a-5p, hsa-miR-20b-5p, hsa-miR-3133, hsa-miR-3191-5p, hsa-miR-33a-5p, hsa-miR-33b-5p, hsa-miR-3611, hsa-miR-4501, hsa-miR-4506, hsa-miR-4524b-3p, hsa-miR-496, hsa-miR-497-3p, hsa-miR-511-5p, hsa-miR-519a-3p, hsa-miR-519b-3p,
hsa-miR-519c-3p, hsa-miR-519d-3p, hsa-miR-526b-3p, hsa-miR-548aa, hsa-miR-548ac, hsa-miR-548ap-3p, hsa-miR-548bb-3p, hsa-miR-548d-3p, hsa-miR-548h-3p, hsa-miR-548t-3p, hsa-miR-548z, hsa-miR-5571-5p, hsa-miR-5692a, hsa-miR-615-3p, hsa-miR-6728-3p, hsa-miR-6744-5p, hsa-miR-6776-3p, hsa-miR-6830-3p, hsa-miR-7705, hsa-miR-888-5p, hsa-miR-93-5p
